# PMC6745919-hs9-3-e270-s001.xlsx-Supplemental Table 2-MS-275 Down

Organism: Homo sapiens
Source: Enrichr library Rummagene signatures
Set type: gene sets mined from supplementary tables of open-access papers
Resource: https://rummagene.com/

Labelled down (27):
- ADI1 (acireductone dioxygenase 1)
- ALDH1A2 (aldehyde dehydrogenase 1 family member A2)
- ANXA3 (annexin A3)
- B3GLCT (beta 3-glucosyltransferase)
- CCDC121 (coiled-coil domain containing 121)
- CHAC2 (ChaC glutathione specific gamma-glutamylcyclotransferase 2)
- DKK2 (dickkopf Wnt signaling pathway inhibitor 2)
- DNAJC2 (DnaJ heat shock protein family (Hsp40) member C2)
- FRMD3 (FERM domain containing 3)
- IGSF6 (immunoglobulin superfamily member 6)
- KYNU (kynureninase)
- LACC1 (laccase domain multifunctional purine nucleosidase 1)
- LARP7 (La ribonucleoprotein 7, transcriptional regulator)
- LTV1 (LTV1 ribosome biogenesis factor)
- LYAR (Ly1 antibody reactive)
- MUC19 (mucin 19, oligomeric (gene/pseudogene))
- NDUFS6 (NADH:ubiquinone oxidoreductase subunit S6)
- NOMO1 (NODAL modulator 1)
- NOMO2 (NODAL modulator 2)
- NOMO3 (NODAL modulator 3)
- PBDC1 (polysaccharide biosynthesis domain containing 1)
- PDCD5 (programmed cell death 5)
- PHF7 (PHD finger protein 7)
- S1PR3 (sphingosine-1-phosphate receptor 3)
- SLC1A3 (solute carrier family 1 member 3)
- TPK1 (thiamin pyrophosphokinase 1)
- USP16 (ubiquitin specific peptidase 16)

Study: PMC6745919
